Lymphoproliferative Disorder of the Skin
Homo sapiens, Enrichr library DisGeNET

Set type: genes associated with a disease
Resource: https://www.disgenet.org

Genes (31):
CXCL8, GNLY, SLC36A1, CSF2, CYP3A4, HAMP, ALB, ABCB4, TNFRSF8, OGG1, CYP2C19, SLC26A6, TAP2, RBM45, GDE1, RBP4, HYCC1, SLC2A1, IL6, IGF1, CCN2, CYP1A2, AOC3, IFI27, AOC2,
CHST3, APPBP2, HLA-DRB1, GPT, BCL2, DLAT
